# methionyl-initiator methionine tRNA binding

Organism: Aspergillus nidulans FGSC A4
Source: Gene Ontology annotations
Aspect: molecular function
Evidence codes: IEA electronic annotation

Binding to methionine-initiator methionine tRNA.

Genes annotated directly (1):
- ANIA_03156 (translation initiation factor eIF2 subunit alpha): contributes to, IEA

Identifier: GO:1990856
Parent terms: is a tRNA binding
